# type 1 fibroblast growth factor receptor binding (GO:0005105)

Organism: Homo sapiens
Source: miEAA, GO Annotations indirect mature

microRNAs (48):
- hsa-miR-205-3p
- hsa-miR-1277-5p
- hsa-miR-19b-3p
- hsa-miR-224-5p
- hsa-miR-335-5p
- hsa-miR-3662
- hsa-miR-922
- hsa-miR-3617-3p
- hsa-miR-491-3p
- hsa-miR-4282
- hsa-miR-3140-3p
- hsa-miR-646
- hsa-miR-3619-5p
- hsa-miR-548c-3p
- hsa-miR-26b-5p
- hsa-miR-3074-3p
- hsa-miR-3646
- hsa-miR-129-1-3p
- hsa-miR-513a-5p
- hsa-miR-30e-3p
- hsa-miR-30a-3p
- hsa-miR-214-3p
- hsa-miR-129-2-3p
- hsa-miR-548t-5p
- hsa-let-7b-5p
- hsa-miR-455-3p
- hsa-miR-1-3p
- hsa-miR-92a-3p
- hsa-miR-548az-5p
- hsa-miR-19a-3p
- hsa-miR-503-5p
- hsa-miR-32-5p
- hsa-miR-4720-3p
- hsa-miR-4804-3p
- hsa-miR-4328
- hsa-miR-761
- hsa-miR-5011-5p
- hsa-miR-494-3p
- hsa-miR-30d-3p
- hsa-miR-190a-3p
- hsa-miR-218-5p
- hsa-miR-125b-5p
- hsa-miR-92b-3p
- hsa-miR-6083
- hsa-miR-1183
- hsa-miR-938
- hsa-miR-548n
- hsa-miR-4291
